Organism: Homo sapiens
Source: GenCC gene-disease validity submissions

Genes (1):
- ANXA5 (annexin A5): moderate (autosomal dominant, PanelApp Australia) PMID:12665588 PMID:17339269

Shown not to apply (1):
- ANXA5 : disputed evidence (unknown, Ambry Genetics)

Disease: pregnancy loss, recurrent, susceptibility to, 3
Identifier: MONDO:0013729
